microRNA set: urea channel activity (GO:0015265)
Species: Homo sapiens
Database: miEAA, GO Annotations indirect mature

microRNAs (1):
- hsa-miR-3613-3p
